# ribonucleoprotein complex localization

Organism: Bos taurus
Source: Gene Ontology annotations
Aspect: biological process
Evidence codes: IEA electronic annotation

Any process in which a ribonucleoprotein complex is transported to, or maintained in, a specific location within a cell.

Genes annotated directly (1):
- PRPF31 (pre-mRNA processing factor 31): involved in, IEA

Identifier: GO:0071166
Synonyms: cellular ribonucleoprotein complex localization; establishment and maintenance of ribonucleoprotein complex localization; ribonucleoprotein complex localisation; RNP localization
Parent terms: is a cellular localization
